H4 histone acetyltransferase activity (GO:0010485)
Caenorhabditis elegans, WormEnrichr library GO Molecular Function 2018

Set type: genes annotated to a Gene Ontology molecular function

Genes (9):
Y38A10A.7, sumv-2, mys-1, lsy-12, hat-1, mys-4, F30F8.10, mys-2, mcrs-1
